neurotransmitter uptake
Homo sapiens, SynGO expert annotations, shown on human orthologs

Identifier: GO:0001504
Parent terms: under process in the presynapse

Genes annotated directly (6):
- SLC1A6 (solute carrier family 1 member 6): (Non-neuronal tissue, Over-expression, Transmembrane transport assay) PMID 7791878
- SLC1A7 (solute carrier family 1 member 7): (Non-neuronal tissue, Over-expression, Transmembrane transport assay) PMID 9108121
- SLC6A11 (solute carrier family 6 member 11): (Non-neuronal tissue, Over-expression, radioisotope assay evidence, Transmembrane transport assay) PMID 8420981
- SLC6A3 (solute carrier family 6 member 3): (Intact tissue, Genetic transformation, Electrophysiology, Transmembrane transport assay) PMID 8628395
- SLC6A5 (solute carrier family 6 member 5): (Intact tissue, Cultured neurons, Genetic transformation, Whole-cell patch clamp, Transmembrane transport assay) PMID 14622583
- SLC6A9 (solute carrier family 6 member 9): (Intact tissue, Cultured neurons, Genetic transformation, Whole-cell patch clamp, Transmembrane transport assay) PMID 1618338
